amine transmembrane transporter activity
Rattus norvegicus, Gene Ontology annotations

Enables the transfer of amines, including polyamines, from one side of a membrane to the other. Amines are organic compounds that are weakly basic in character and contain an amino (-NH2) or substituted amino group.

Identifier: GO:0005275
Synonyms: amine/polyamine transmembrane transporter activity; amino acid-polyamine transmembrane transporter activity
Parent terms: is a transmembrane transporter activity
Child terms with annotated genes: methylammonium transmembrane transporter activity (2); ethanolamine transmembrane transporter activity (4)
Aspect: molecular function
Evidence codes: IDA direct assay; ISO sequence orthology

Genes annotated directly (3):
- Slc22a2 (solute carrier family 22 member 2): enables, ISO
- Slc22a16 (solute carrier family 22 member 16): enables, ISO
- Slc18a2 (solute carrier family 18 member A2): enables, IDA PMID:1505023

Further genes annotated to more specific terms (6):
- Aqp8 (aquaporin 8)
- Flvcr1 (FLVCR choline and heme transporter 1)
- Flvcr2 (FLVCR choline and putative heme transporter 2)
- Rhag (Rh-associated glycoprotein)
- Slc44a1 (solute carrier family 44 member 1)
- Slc44a2 (solute carrier family 44 member 2)
